Organism: Mus musculus
Source: Enrichr library Allen Brain Atlas
Set type: genes expressed above or below the brain average in a brain structure
Resource: http://www.brain-map.org/

Up-regulated or higher (301):
Glra2, Rsph14, Yipf6, Tmtc3, Bloc1s1, Lmo1, Fam181b, Gtf2e1, Spag6, Znrd2, Odam, Atp8b1, Tmco1, Zfx, Slc23a3, Gab1, Asb1, Traf7, Trmt112, Surf4, Phox2a, Tff3, Sema3b, Tab3, Pdcd5,
Rabgap1, Snx6, Foxj1, Aldh1a3, Gpa33, Sostdc1, Prpf40b, Otp, Pgrmc2, Selenon, Lrrc47, Evx1, Igfbp2, Pygm, Dsc2, Frmpd1, Ddx3x, Rln3, Rel, Tspan33, Atp11a, Als2, Col9a2, Cpne1, Plxnb2,
Cd180, Egflam, Mrpl35, Ppl, Pcdhga3, Parn, Fan1, Dbh, Tspan32, Sntb1, Zfp276, Igsf5, Dnajc25, Prss21, Pkd2l1, Rnh1, Asb14, Atp13a2, CTSV, Gcnt2, Uck1, Dnai3, Ghrl, Vps4b, Ca9,
Kcne3, Smpdl3a, Crebl2, Scgn, Wfdc2, Fgfr3, Tekt1, Clec5a, Insig1, Sdk1, Ebpl, Serpinf1, Glb1, Cfap100, Rnf111, Zfp628, Rab34, C9ORF64, Chchd1, C4ORF17, Ca5a, Nsdhl, Tex9, Steap4, Cobll1,
Ss18, Trim66, Lipt2, Loxl1, Tmem87b, Slc10a4, Eya2, Nodal, Ca14, Hmx1, Dgkq, Col11a2, Emx2, Klf6, Msgn1, Snap29, Adora3, Spata24, Rac3, Amt, Igf1, Ccdc158, Zfp142, Mgarp, Tnfsf13,
Ssr1, Gabpb1, ZNF397, Idh1, Agr3, Sox5, Snrpb2, Rfxank, Cd82, Hspa13, Or4n5, Slc6a2, Fabp1, Cbfb, Polr3k, Nhlh2, Hoxc9, Crip3, Ism1, Tmprss11a, Disp1, Foxa3, Dsg2, Akr1b1, Tln1,
Slc18a3, Mast4, Got1l1, Onecut1, Susd2, Siral2, C4ORF51, Dnai4, Gabpa, Bmp6, Bola1, Tc2n, Vcam1, Spcs2, Tjp3, Ing3, Ace, Cyp2s1, Wrap53, Stx17, Gsto1, Trim14, Cept1, Msx1, Gng5,
Lin28b, Tmem72, Zup1, Gpx2, Pnkp, KIAA1024L, Egfl8, Gm2a, Vamp4, Ccdc89, Rtl5, Vegfb, C1qb, Mavs, Dcdc5, ADH1C, Eci1, Fem1b, Pax7, Tmem192, Slc31a1, Isca2, Cyb561, Tymp, Armcx5,
Comtd1, Cldn1, Ryr3, Lipn, Tcta, Agbl2, Zfyve16, Atoh1, Ptgr2, Fndc8, Fads2, Tmem204, Kif17, Bbs5, Grk2, TAZ, C16ORF58, Sc5d, Micall2, Maoa, Sycp2, Hdac10, Lamc3, Aldh4a1, Sdad1,
C2ORF42, C14ORF119, Prkar2a, Cox11, ZNF275, Rbl2, C20ORF173, Itgb5, St8sia4, Slc28a3, Cab39l, Tm9sf4, Hadhb, Xrra1, Abca4, Chrna7, Unc5cl, Lrrc8a, Sack1c, Prdm9, Stard4, Spag4, Krt18, Saxo4, Bcam,
KIAA1324L, Pgpep1l, Atg2b, Arhgef15, Rida, Alkbh1, Tada2b, Tinag, Srsf9, Mybph, Cpt1a, Tbpl2, Tgfbr2, Dmac2l, Dmrta1, Ovgp1, Gkap1, Rcl1, Fstl5, Tmem61, Mettl15, Ebf4, Chchd4, Ift81, Tyw3,
Irx3, Fign, Nup153, Ttc12, Lrrc46, Tmem212, Hcrtr1, Ntsr2, Plin2, Kdm4d, Nol7, Pbxip1, Crat, Usp39, Lin9, Ubr4, Serac1, Cdv3, Psmb6, Slc2a1, Alkbh5, Casp9, Plac8, Ccdc138, Krt17,
Tcn2

Down-regulated or lower (300):
A1cf, Aadac, Aadat, Ccr10, Adam11, Agpat5, Alkbh7, Alpi, Angpt2, Ankrd2, Ankrd7, Appbp2, Aqp7, Areg, Arg1, Asb17, Atp8b3, Banp, Barhl1, Batf3, Bcl2l11, Bcl7c, Bet1l, Bik, Btbd2,
C10ORF82, C14ORF39, C16ORF91, C19ORF24, C19ORF25, C1ORF100, C1ORF123, C2ORF50, C3ORF30, C6ORF15, Cav3, Cbx2, Ccdc154, Ccdc77, Ccdc86, Cchcr1, Cd209b, Cd300e, Cd5, Cdc20, Cdca7, Cdh1, Cdh19, Cep290, Cgrrf1,
Chac2, CHST6, Cidea, Cinp, Clca1, Clca2, Cldn19, Clec4a2, Cog8, Col12a1, Cpa1, Crabp2, Crem, Crisp2, Crygc, Cryz, Csad, Csnk2a1, Cwc15, Cwf19l1, Cxcl13, Dbf4, Dctpp1, Derl2, Dmrt1,
Dnajc5g, Duoxa1, Eaf2, Ebp, Edaradd, Eefsec, Eif3m, Eif4ebp2, Elp4, Enpp3, Epc2, Erbb2, Ern1, Esrp2, Evpl, Extl3, F10, Fam110a, Fam98c, Fancd2, Fbp1, Fcna, Fcrl1, Fgd2, Fgf5,
Fgg, Fgl2, Foxi3, G6pc2, Gabra5, Gch1, Gdf2, Gdf3, Gdf6, Get3, Golt1a, Gpatch3, Gpr152, Gpr20, Gpr34, Grhl1, Gsta3, Gtf2e2, Hacd4, Hars2, Hbs1l, Heyl, Higd1c, Hipk4, Hook2,
Hormad2, Hrh4, Hs2st1, Hsd17b1, Hsd3b7, Hspb1, Htra4, Hus1b, Icam2, Icos, Il18bp, Il23r, Il2rb, Il36b, Ilkap, Inf2, Irak3, Itgam, Jrk, Kctd19, Kif2c, Krt1, Lap3, Lcn8, Lrrc40,
Ltf, Ly96, Lyl1, Mab21l3, Mageb5, Map3k15, Mbl2, Mdfic, Med25, Med6, Metap2, Mettl22, Mettl8, Mfap2, Mical1, Mmp21, Mpzl2, Mrgprx1, Mrpl12, Mtx1, Myl2, Myom3, Nab1, Nadsyn1, Nars2,
Ncaph, Nfu1, Nfyb, Ninj2, Nup50, Nutf2, Ogg1, Olah, Oma1, OR11L1, OR1I1, Or4b1, Or52b2, OR8H1, Orc5, Oxgr1, Pacrgl, Pah, Pan3, Parp9, Pcdh1, Pecr, Peli1, Peli3, Pfas,
Phf23, Pirb, Pla2g15, Pla2g1b, Plek, Plscr1, Plxnc1, Poglut2, Pole3, Polr2h, Polr3f, Pou4f2, Ppm1d, Ppp1r3f, Ppp1r9b, Proc, Prss23, Psmb8, Rab27a, Rac2, Rars1, Rasl10a, Rbm22, Rbm39, Rbm4b,
Rccd1, Rhebl1, Riok1, Rlbp1, Rnf2, Rnf5, Rnpc3, Rp1l1, Rps6kb1, Sack1e, Satl1, Scamp2, Sdhaf4, SERPINA1, Sfxn2, Sgce, Shisa4, Sla2, Slc12a4, Slc22a16, Gda, Slc25a38, Slc38a11, Slc44a3, Smc2,
Smc4, Smc5, Smg5, Sowahd, Spam1, Spata1, Srsf11, St14, Svbp, Syngr4, Tap2, Tcap, Tdg, Tesk2, Tex101, Tipin, Tlr6, Tmem128, Tmem144, Tmem17, Tnfaip8l1, Tnfrsf11b, Tnxb, Tor1b, Trpc6,
Ttc8, Twf1, Ube2i, Uhrf1, Unc45a, Ung, Usp26, Usp43, Vps37c, Vrk2, Vwde, Wdr41, Yipf4, Yipf7, Zbtb35, Zbtb8a, Zcchc24, Zdhhc4, Zfand5, Zfp422, Zfp426, Zic4, Zmat5, Zpld1, Zswim1

Gene set: periventricular stratum of r2Lim
